Organism: Homo sapiens
Source: DisGeNET, all sources
Class: Finding

Score 0.3 or more (1):
ACTG1

Score 0.1 to 0.3 (281):
ACTA1, ACTB, ADSL, AGTR2, APC, ARVCF, RERE, ATP6V1A, ATP6V1E1, ATP7A, AVP, BMP2, BRAF, BUB1B, CAMK2G, CBL, CDC6, CDC42, CDH11, CHRNG, CLCN4, CLTC, COL2A1, COL11A1, COL11A2,
COMT, CTNNB1, DDX3X, DHCR7, DLG3, DMD, ATN1, SLC26A2, DVL1, DVL3, EIF2S3, ELN, ERCC6, EXT1, EZH2, ACSL4, FBN1, FGD1, FGF3, FGFR1, FGFR2, FOXG1, FLI1, MTOR, FZD2,
GABRD, GCK, GDI1, GJA1, GP1BB, GTF2I, HCFC1, HRAS, HSD17B4, HSPG2, IGF1R, INS, INPPL1, PDX1, KCNH1, KCNJ8, KCNJ11, KIT, KIF11, KRAS, LFNG, LIMK1, LTBP3, MAB21L1, MAF,
MECP2, MEIS2, KMT2A, ALDH6A1, MOCS1, MOCS2, MUSK, MYH3, NEB, NFIB, NOTCH2, NOTCH3, NRAS, ROR2, OCRL, PAH, PAK3, PDHA1, PMM2, POR, MAP2K1, MAP2K2, PTCH1, PTEN, PTH1R,
RAD21, RFC2, RPL10, RPS6KA3, RREB1, SC5D, SKI, SNAI2, SMARCA2, SNRPB, CDKL5, STXBP1, ABCC8, SYP, TAF1, TAF6, MAP3K7, TBX1, TBCE, TSPAN7, TNNI2, TPM3, TRIO, TRPS1, HIRA,
UBA1, UFD1, CLIP2, WNT5A, ZNF711, ZNF41, BRPF1, USP9X, SMC1A, ARID1A, LTBP4, KCNAB2, AP3B1, CDK10, CASK, EED, CCNK, PLOD3, BAZ1B, SMC3, ARHGEF2, CRLF1, TRIP12, TRIP11, PLAA,
NRXN1, COG1, ARHGEF6, CHST3, GABBR2, GTF2IRD1, SEC24C, SKIC3, ADAMTSL2, FRMPD4, CUL7, MED12, GNE, ABCC9, HUWE1, GPC6, CD96, IRX5, KLHL41, SEC23A, CRTAP, DLL3, STAG2, CPLX1, MAPRE2,
MID2, IL1RAPL1, PUF60, NTNG1, CNKSR2, CNOT1, IQSEC2, MAPK8IP3, EXOC6B, CAMTA1, SATB2, OBSL1, SPECC1L, EXOSC2, SUZ12, KAT6B, CLCF1, ATP6V0A2, PIGN, FTSJ1, NIPBL, SIN3A, CNTNAP2, TBL2, PCLO,
IFT81, ANKRD11, PYCR2, DSE, SLC25A24, YARS2, MLXIPL, NBAS, PIGT, OTUD6B, RIN2, PRMT7, BCOR, TMEM70, PPP2R3C, PHIP, DYNC2I1, SETD5, PIGV, PEX26, IARS2, TENM3, HDAC8, ZC4H2, SNX14,
TBC1D24, ARID1B, WDR35, IFT80, PIEZO2, STEEP1, PRDM16, SMOC1, XYLT1, XYLT2, NSD1, NXN, BCL11B, UPF3B, ALG8, GNPTAB, DYNC2H1, ALG9, ALG13, FBXO11, PUS1, SLC2A10, CCDC8, ANTXR1, FAR1,
RNF135, HES7, SLC9A7, MYO18B, SHANK3, DYNC2I2, KLC4, NEK9, MARS2, CHST14, C12orf57, RAB39B, B3GALT6, RIPPLY2, PTCHD1, B3GLCT, MESP2, GLIS3, ARX, TUBB, JMJD1C, BRAT1, EBF3, NALCN, ZNF81,
SLC6A17, MYMK, USP27X, ALG11, RNU4ATAC, OCLN

Disease: Long philtrum
UMLS: C1865014
